microRNA set: GO0048280 vesicle fusion with golgi apparatus
Species: Homo sapiens
Database: miEAA, miRWalk GO mature

microRNAs (11):
hsa-let-7b-5p, hsa-miR-1-3p, hsa-miR-155-5p, hsa-miR-18a-3p, hsa-miR-18b-5p, hsa-miR-197-3p, hsa-miR-26b-5p, hsa-miR-335-5p, hsa-miR-421, hsa-miR-744-5p, hsa-miR-93-5p
